Set: Juvenile myoclonic epilepsy
Species: Homo sapiens
Database: Enrichr library Rare Diseases GeneRIF Gene Lists
Set type: genes associated with a disease
Resource: https://www.ncbi.nlm.nih.gov/gene/about-generif

Genes (60):
ABAT, ABCB1, ABCG2, ALDH5A1, ASAH1, ATN1, BRD2, CACNA1A, CACNA1E, CACNA1G, CACNA1H, CACNB4, CASR, CHRM3, CHRNA4, CHRNA7, CILK1, CLN6, CLOCK, CPA6, CSTB, DIRAS1, EFHC1, EFHC2, F2,
GABRA1, GABRB3, GABRD, GABRG2, GJD2, GRM4, HSP90B1, KCNJ10, KCNQ2, KCNQ3, KCTD7, ME2, MECP2, MEP1A, MVP, NEDD4L, PAQR8, PER2, PNPO, RHAG, SCN1A, SCN2A, SCN3A, SCN8A, SLC25A27,
SLC2A1, SLC6A4, SYVN1, TAP1, TNFRSF21, TOP3B, TPP1, TRPM2, VRK2, ZEB2
